mmu-miR-7005-5p
Mus musculus, DIANA-TarBase v9

Targets supported by HITS-CLIP (39):
Aftph, Eppk1, Gimap3, Adam9, Rest, Ssu72, Macf1, Gigyf1, Asxl2, Lgmn, Ccne2, Tax1bp1, Tgoln1, Pclaf, Tbc1d9b, Eef1g, Eef2, Bcl2, Khnyn, Myc, Bhlhe41, Zbtb7b, Sqstm1, Kmt2a, Adm,
Mon1b, Erbb3, Fosl2, Smarcd2, Cdc42, Iqgap1, Prkaa1, Fastkd5, Farsb, Golt1b, Yy1, Dhcr24, Atp6v0d1, Plagl2
